Organism: Homo sapiens
Source: Gene Ontology annotations
Aspect: biological process
Evidence codes: IDA direct assay; IMP mutant phenotype

Genes annotated directly (4):
- AP3D1 (adaptor related protein complex 3 subunit delta 1): involved in, IMP PMID:17349999
- SLC30A4 (solute carrier family 30 member 4): involved in, IDA PMID:17349999
- SLC30A3 (solute carrier family 30 member 3): involved in, IDA PMID:17349999
- SLC30A2 (solute carrier family 30 member 2): involved in, IDA PMID:17349999; IMP PMID:25808614

GO term: zinc ion import into lysosome
The directed import of zinc(2+) from the cytosol, across an organelle membrane, into a lysosome.
Identifier: GO:0140916
Parent terms: is a lysosomal transport; is a vacuolar transmembrane transport; is a zinc ion import into organelle
